epithelial cell differentiation (GO:0030855)
Drosophila melanogaster, FlyEnrichr library GO Biological Process 2018

Set type: genes annotated to a Gene Ontology biological process

Genes (11):
- f (forked)
- garz (gartenzwerg)
- hbs (hibris)
- m (miniature)
- ovo (ovo)
- pim (pimples)
- sha (shavenoid)
- sn (singed)
- tio (tiptop)
- tsh (teashirt)
- WASp (WASp)
